fatty acid beta-oxidation using acyl-CoA dehydrogenase (GO:0033539)
Homo sapiens, miEAA, GO Annotations indirect mature

microRNAs (133):
hsa-let-7a-5p, hsa-let-7b-5p, hsa-let-7e-5p, hsa-miR-1-3p, hsa-miR-1208, hsa-miR-1228-3p, hsa-miR-124-3p, hsa-miR-1247-3p, hsa-miR-1249-5p, hsa-miR-125a-3p, hsa-miR-1273h-5p, hsa-miR-128-3p, hsa-miR-1321, hsa-miR-149-3p, hsa-miR-18a-5p, hsa-miR-1976, hsa-miR-203b-3p, hsa-miR-211-3p, hsa-miR-2276-5p, hsa-miR-25-3p, hsa-miR-26b-5p, hsa-miR-30b-3p, hsa-miR-30c-1-3p, hsa-miR-30c-2-3p, hsa-miR-31-3p,
hsa-miR-3122, hsa-miR-3127-5p, hsa-miR-3147, hsa-miR-3180-5p, hsa-miR-3183, hsa-miR-329-3p, hsa-miR-34b-3p, hsa-miR-361-3p, hsa-miR-362-3p, hsa-miR-3663-5p, hsa-miR-3664-5p, hsa-miR-3689a-3p, hsa-miR-3689b-3p, hsa-miR-3689c, hsa-miR-369-3p, hsa-miR-374c-5p, hsa-miR-378a-5p, hsa-miR-383-3p, hsa-miR-3913-5p, hsa-miR-3934-5p, hsa-miR-3941, hsa-miR-4270, hsa-miR-4279, hsa-miR-4293, hsa-miR-4425,
hsa-miR-4438, hsa-miR-4441, hsa-miR-450a-1-3p, hsa-miR-450b-3p, hsa-miR-4510, hsa-miR-4522, hsa-miR-4635, hsa-miR-4640-3p, hsa-miR-4659a-3p, hsa-miR-4659b-3p, hsa-miR-4680-5p, hsa-miR-4722-3p, hsa-miR-4723-3p, hsa-miR-4728-5p, hsa-miR-4739, hsa-miR-4755-3p, hsa-miR-4756-5p, hsa-miR-484, hsa-miR-498-5p, hsa-miR-5001-3p, hsa-miR-503-5p, hsa-miR-5089-5p, hsa-miR-520a-5p, hsa-miR-525-5p, hsa-miR-541-3p,
hsa-miR-5571-5p, hsa-miR-5702, hsa-miR-577, hsa-miR-603, hsa-miR-6089, hsa-miR-6127, hsa-miR-6129, hsa-miR-6130, hsa-miR-6131, hsa-miR-6133, hsa-miR-6134, hsa-miR-615-3p, hsa-miR-619-5p, hsa-miR-640, hsa-miR-642a-5p, hsa-miR-6504-3p, hsa-miR-6513-5p, hsa-miR-654-5p, hsa-miR-655-3p, hsa-miR-6727-3p, hsa-miR-6728-5p, hsa-miR-6747-3p, hsa-miR-6754-5p, hsa-miR-6760-3p, hsa-miR-6769b-3p,
hsa-miR-6778-3p, hsa-miR-6779-5p, hsa-miR-6780a-5p, hsa-miR-6785-5p, hsa-miR-6787-3p, hsa-miR-6788-5p, hsa-miR-6790-3p, hsa-miR-6791-3p, hsa-miR-6797-5p, hsa-miR-6798-3p, hsa-miR-6799-5p, hsa-miR-6814-5p, hsa-miR-6821-3p, hsa-miR-6829-3p, hsa-miR-6836-3p, hsa-miR-6845-3p, hsa-miR-6871-5p, hsa-miR-6875-3p, hsa-miR-6883-5p, hsa-miR-6889-3p, hsa-miR-6892-3p, hsa-miR-7106-5p, hsa-miR-7110-3p, hsa-miR-7111-3p, hsa-miR-7151-3p,
hsa-miR-7158-3p, hsa-miR-764, hsa-miR-769-3p, hsa-miR-8485, hsa-miR-887-5p, hsa-miR-92a-3p, hsa-miR-937-5p, hsa-miR-98-5p
